# positive regulation of transcription of nucleolar large rRNA by RNA polymerase I

Organism: Aspergillus nidulans FGSC A4
Source: Gene Ontology annotations
Aspect: biological process
Evidence codes: IBA biological aspect of ancestor

Any process that activates or increases the frequency, rate or extent of transcription of nuclear large rRNA mediated by RNA polymerase I.

Genes annotated directly (1):
- ANIA_00310 (rRNA-processing protein PWP1): involved in, IBA

Identifier: GO:1901838
Synonyms: activation of transcription of nuclear rRNA large Pol I transcript; positive regulation of transcription of nuclear large rRNA transcript from RNA polymerase I promoter; positive regulation of transcription of nuclear rRNA large Pol I transcript; up regulation of transcription of nuclear large rRNA transcript from RNA polymerase I promoter; up regulation of transcription of nuclear rRNA large Pol I transcript; up-regulation of transcription of nuclear large rRNA transcript from RNA polymerase I promoter
Parent terms: is a positive regulation of transcription by RNA polymerase I; is a regulation of transcription of nucleolar large rRNA by RNA polymerase I
Regulates: positively regulates nucleolar large rRNA transcription by RNA polymerase I
